Organism: Danio rerio
Source: Alliance of Genome Resources disease annotations
Evidence codes: IEA electronic annotation

Associated genes (1):
- irf7 (interferon regulatory factor 7): implicated via orthology, IEA based on IRF7 (Hsa)

Disease: immunodeficiency 39
A primary immunodeficiency disease characterized by impaired interferon I and III production in response to influenza virus infection that has material basis in homozygous or compond heterozygous mutation in the IRF7 gene on chromosome 11p15.5.
Identifier: DOID:0111969
Synonyms: IMD39; IRF7-RELATED CONDITION
Parent terms: is a autosomal dominant disease; is a primary immunodeficiency disease
